Organism: Mus musculus
Source: miEAA, GO Annotations indirect mature

microRNAs (30):
- mmu-let-7b-5p
- mmu-miR-126a-3p
- mmu-miR-136-5p
- mmu-miR-148a-3p
- mmu-miR-150-5p
- mmu-miR-181a-5p
- mmu-miR-181b-5p
- mmu-miR-181c-5p
- mmu-miR-181d-5p
- mmu-miR-1953
- mmu-miR-26a-5p
- mmu-miR-29a-3p
- mmu-miR-301b-3p
- mmu-miR-3065-5p
- mmu-miR-30e-5p
- mmu-miR-3100-5p
- mmu-miR-324-3p
- mmu-miR-338-3p
- mmu-miR-340-5p
- mmu-miR-3473c
- mmu-miR-34b-5p
- mmu-miR-450b-3p
- mmu-miR-466i-3p
- mmu-miR-490-5p
- mmu-miR-494-3p
- mmu-miR-5107-5p
- mmu-miR-511-3p
- mmu-miR-582-5p
- mmu-miR-669f-3p
- mmu-miR-9-5p

microRNA set: regulation of keratinocyte differentiation (GO:0045616)
